Organism: Homo sapiens
Source: miEAA, miRPathDB Reactome mature

microRNAs (3):
hsa-miR-125a-5p hsa-miR-3200-5p hsa-miR-4632-3p

microRNA set: Glycerophospholipid biosynthesis
